Gene set: malignant ovarian surface epithelial-stromal neoplasm
Species: Homo sapiens
Database: Harmonizome dataset DISEASES Text-mining Gene-Disease Association Evidence Scores
Set type: disease
Association: gene-disease associations from automated text-mining of biomedical literature
Measurement: association by text-mining

Genes (719):
TP53, BRCA1, ERBB2, BRCA2, FOLR1, WFDC2, KRT7, CDH1, FOLR2, MMP2, ESR1, KRT20, PGR, EGFR, MUC16, VEGFA, TOP1, MSLN, WT1, ARID1A, NBPF10, CLDN3, CD86, IL2, CHAD,
BIRC5, AKT1, BCL2L1, PIP5KL1, HRAS, ABCB1, PIP5K1C, PIK3CA, KRAS, PIP5K1A, MUC1, DAB2, KLK10, BAX, MMP9, CD44, BST1, L1CAM, NRAS, PTGS2, DPH2, F2, CASP3, ONECUT3, IGHV3-30,
PCNA, PIP5K1B, PAX8, PTEN, EDNRA, RSF1, CTNNB1, CDKN2A, SPA17, MSH6, CDKN1A, SPON1, MSH2, TNFSF10, TRIM42, DPH1, CLDN4, HNF1B, PLAU, CDH2, ESR2, FN1, CALB2, RNASEK, CDX2,
MLH1, REEP5, PPP2R1A, EDN1, ALPP, ALPG, MVP, HIF1A, MFGE8, ALPL, TERT, GSC, MTOR, KLK6, GNRHR, FGF2, TCEAL2, CCND1, FOXP3, PTGER4, CXCL8, SCGB1C1, CD4, SLC46A1, AFP,
TIMP2, CLDN7, ZNF217, SEBOX, PPP4R3A, SMUG1, MMP14, IP6K2, SRC, TMPRSS3, HSP90AA1, EPCAM, ILK, CATSPERZ, POLD2, MED7, MCRIP2, ABCC2, ABCC3, KLK4, ZNF77, ANXA4, CD34, SPOCK2, HBA1,
EIF3A, DIRAS3, CLEC3B, EPHA2, ZEB1, CHMP4C, ABCC1, HBA2, BECN1, SLC2A1, TXNL1, TGFB1, PLG, THBS1, CD24, ASTL, SCGB2A1, XIAP, MFAP5, MTA1, KLK11, TMEM259, MTSS1, SCGB1D2, HPSE,
CD247, MMP7, HSPA14, CSF2, ERBB3, KLK1, SAT1, ADAM7, ST14, MDM2, CTSD, KLK8, HSPA9, TSPO, NACC1, ALB, AMHR2, FASLG, UPK3A, HEXA, SAR1B, HMGA2, BCL2, SALL2, PARP1,
AURKB, PTHLH, LAPTM4B, TWNK, ANXA5, DEFB129, LGALS1, PAEP, LACTB2, TNF, ANPEP, CSH1, SKP2, COL4A5, COL16A1, NOM1, TRIM36, CD40, TGFB2, BMI1, ABCA9, HLA-C, AARSD1, GSTA4, CSH2,
ABCC4, NME2, VEGFC, IFNA1, AMBP, OSGIN2, UNC45A, PTRH2, GSTA1, GBGT1, EIF5A2, SPIN1, GNRH1, ABCA10, BTG3, ABCA6, SGO1, STAT3, AR, SMARCA5, PMS2, BRD7, RRAS2, DACH1, MET,
FLT1, ERBB4, JUN, GSTP1, CASP8, KDR, CRABP1, POU6F1, CTSB, BUB1B, GSTA3, DICER1, GSTA2, CTBP2, BSG, TSPAN9, PTGS1, FUT4, EZH2, GNPDA1, ATG9A, LIMS2, XCL2, TRMT1, CDK12,
ZDHHC2, MIR100, ABCG2, BTNL9, KRT72, COLCA1, CSK, RNF125, FUT2, IGKV3-20, IGF2BP1, ITIH4, NCAM1, CDK2, SCARA3, CASP9, RAB34, PDGFRB, MIRLET7B, CILK1, NME1-NME2, PHF13, HMGA1, VEGFD, RBMS1,
CCNB1, WT1-AS, MAP3K20, TTF1, USP44, FST, DPP4, CHMP2A, SOHLH2, BCAS4, ERCC1, CD274, MUC2, HLA-A, SAA4, PLXDC1, LIMS3, PAK1, ZNF91, FOLR3, DKK1, IL6, SLC31A2, CTNNBL1, CLDN6,
PARP3, HGFAC, SLC31A1, PROK1, AGO1, CNN3, HLA-DQB2, CDH6, SERPINB11, KLK14, GPX3, EIF2AK3, SFRP1, HORMAD1, PDGFRL, HP, AHRR, MSH3, LOXL3, HPR, CD80, SERPINB5, ZEB2, TOP3A, AREG,
OPCML, VASH2, DNTT, BHLHE23, LHX9, EIF4EBP1, HLA-B, NUDCD1, TOP2A, ELAVL1, GNB1L, ILF3, FSCN1, NLRP4, TYMS, FAP, MAP2K4, SGPP1, C1D, GSTK1, IL10, FOS, ARPC1A, DUSP5, FOXJ1,
ZNF675, NANOG, CDKN1B, SNCG, ULBP1, CLU, CD58, PTN, FSHR, CAV1, FUT9, AURKA, ENG, CD28, FGFBP2, NBPF8, IMPDH2, RPL8, IGF2, SLC60A2, NTM, TPD52, LMX1A, EPHB4, CXCL12,
FGF16, ATP7A, CDK1, MYBL2, CDK4, PPP1CA, HLA-DOA, SPP1, SERPINA4, BCAM, SCGB2A2, CDC23, SHROOM2, EIF5A, ANGPT1, TF, ABCA5, IGFBP3, STMN3, NOTCH3, IMPDH1, IGF1R, CSAG3, CSAG2, PTK2,
SYP, NFIA, STS, UBE4A, PROM1, TLE3, HSD17B12, MAP4, DLC1, CAMK2N2, MAD1L1, CSN1S1, ZG16B, EDA2R, MIR346, ZNF331, ARHGDIB, MAP3K4, DNMT3A, ZMYND10, MKI67, FTH1, ATP1B2, RGS5, MTDH,
NFIB, MRPS7, S100A1, TK1, MX1, ZNF143, HAS3, SMARCA4, CALM3, CCNE1, CALM2, ANKRD6, ATOX1, CDCA8, NKTR, ABCA8, LRG1, CALM1, IFI16, DESI2, SEMA3E, LOXL4, GSK3B, SIGLEC9, SC5D,
ETV4, HLA-G, GPR4, RASIP1, FOXD2, SLPI, TIMP3, IRAG1, MIB1, PTPRM, SNX1, GEMIN6, AP1AR, USP2, CD47, GPER1, SMAD4, TRAC, COL18A1, RPS18, RPS18P12, IFI6, AHR, TICAM2, OR2AG1,
LGALS3, SPINK1, ENO2, TCIM, WDR77, THBS2, AKT2, BRMS1, MTHFS, KLK5, HTR3A, MIR187, BRMS1L, PALB2, MYC, RASSF1, PTPA, PTH, FTL, IDI1, LALBA, NR5A1, CCL25, HIPK3, TACC2,
NES, YBX1, SFN, TEAD4, TMEM185A, ETS1, SUPT20H, MUC5B, TIPE2, CD9, TYMP, MN1, FETUB, NAP1L1, THBD, IFITM1, SOX2, SFRP5, SMAD2, F8, IQGAP1, MIR22, CLDN15, FASN, RBBP7,
SHC2, TNS4, SHBG, CEACAM6, CLEC4A, LCK, CYP1B1, ANGPT2, TAP1, RGS17, KRT4, PSME1, XCL1, AGR3, ZIC4, SIGLEC7, TSG101, CEACAM5, CDK20, RGS10, MCL1, CHST4, RPS6KB1, PIP, GMFB,
UQCRFS1, CSTA, PLA2G12A, TNFRSF10B, NKX2-1, MGAT5, SP3, CAPG, LOXL2, SSBP2, IL1B, PNPT1, WDR62, ARAP2, IL3, IPO7, SOD2, SSBP1, FCGBP, RAD51C, EN1, NDUFS1, RAD51, NOTCH4, COPS5,
FRAT1, TUBA1B, NFIC, DNAJC15, C1orf167, PANX2, BNIP2, NFIX, KLRK1, AQP1, HSPD1, CD163, HBEGF, PPP1R3A, KLK7, CHGA, NFE2L2, ABCF2, IRAG2, SORT1, OMA1, USP14, LGALS7, AMY1C, AMY1B,
AMY1A, LGALS7B, HTRA3, LONP1, MYEF2, CACNA1B, HTRA2, JUP, CYP19A1, MAPK1, TAGLN, SLC45A3, PLXND1, HTRA1, NEU4, CBX7, POLE, PPP2R1B, EMP2, EPHB1, NEU3, ETV5, NEU2, IL6ST, HHAT,
GAST, IFI30, CAND2, ITGA3, SMAD3, IGFBP7, PDGFA, HOXA10, TFPI2, IFNAR2, TSPY1, TSPY10, TSPY3, MAGEA4, GPC3, MGP, VIL1, S100P, FRZB, MC1R, THY1, KCNMA1, KLKB1, H2AX, AMACR,
SACS, MUC21, ALPI, RGPD3, CXCL14, PIK3CG, CDH13, KRT10, CRP, GATA3, CALCR, GSS, GSTM2, SDC3, PZP, ANKRD1, GNRH2, TCF21, PITX2, SART1, RPS6, TRPC4, VASH1, ICAM3, TP53AIP1,
RANBP2, PRSS8, IRF9, B3GAT1, CACNA1A, BID, EWSR1, PEG3, ATP2B1, KRT5, LTBP3, RUNX1, GPC1, GKN2, CALCA, LYZ, LTBP2, MCAM, ABO, PPP1R15A, MNX1, IVL, ACTA2, ST6GAL1, BAD,
LIFR, TRPC3, RAB8A, IGFBP1, KRT18, MRI1, GRIA2, SNAI1, IFNAR1, GNB1, TRPC1, ASPH, NME1, JMJD6, INSL3, ACP3, MIR148B, PDPN, SOSTDC1
